microRNA set: NONMMUG029375
Species: Mus musculus
Database: miEAA, NPInter mature

microRNAs (4):
- mmu-miR-149-5p
- mmu-miR-320-3p
- mmu-miR-7002-3p
- mmu-miR-218-5p
